PDP2 (Homo sapiens): relations recorded in curated interaction databases

PDP2 interacts with ACP7 (IntAct/BioGRID) [PMID 28514442]; AFG3L2 (IntAct/BioGRID) [PMID 27880917]; CLPX (IntAct/BioGRID) [PMID 27880917]; CYLD (BioGRID) [PMID 31067453]; GFAP (BioGRID) [PMID 33961781]; GLIS2 (BioGRID) [PMID 33961781]; IBSP (BioGRID) [PMID 33961781]; LARP7 (BioGRID) [PMID 29845934]; NDUFS7 (IntAct/BioGRID) [PMID 28514442, 33961781]; NOX5 (IntAct/BioGRID) [PMID 28514442, 33961781]; NPB (IntAct/BioGRID) [PMID 28514442, 33961781]; PRKCD (BioGRID/HPRD) [PMID 11577086]; SPINK2 (IntAct/BioGRID) [PMID 28514442, 33961781]; SULF2 (BioGRID) [PMID 33961781]; TMEM184A (IntAct/BioGRID) [PMID 28514442, 33961781]; TRMT61B (IntAct/BioGRID) [PMID 29568061]; UBR2 (IntAct/BioGRID) [PMID 25582440, 27880917]; YME1L1 (IntAct/BioGRID) [PMID 27880917].